Warburg micro syndrome 2
Danio rerio, Alliance of Genome Resources disease annotations

A Warburg micro syndrome that has material basis in autosomal recessive inheritance of homozygous or compound heterozygous mutation in the RAB3GAP2 gene on chromosome 1q41.

Identifier: DOID:0110717
Synonyms: MICRO SYNDROME 2; WARBM2
Parent terms: is a Warburg micro syndrome
Evidence codes: IEA electronic annotation

Associated genes (1):
- rab3gap2 (RAB3 GTPase activating protein subunit 2 (non-catalytic)): implicated via orthology, IEA based on RAB3GAP2 (Hsa)
